Organism: Saccharomyces cerevisiae S288C
Source: Alliance of Genome Resources disease annotations
Evidence codes: IEA electronic annotation

Associated genes (2):
- HHT1 (histone H3): implicated via orthology, IEA based on H3-3B (Hsa)
- HHT2 (histone H3): implicated via orthology, IEA based on H3-3B (Hsa)

Disease: Bryant-Li-Bhoj neurodevelopmental syndrome 2
A Bryant-Li-Bhoj neurodevelopmental syndrome that is characterized predominantly by moderate to severe global developmental delay with impaired intellectual development, poor or absent speech, and delayed motor milestones nd that has material basis in heterozygous mutation in the H3F3B gene on chromosome 17q25.
Identifier: DOID:0051012
Synonyms: BRYLIB2
Parent terms: is a Bryant-Li-Bhoj neurodevelopmental syndrome
